# positive regulation of asexual sporulation resulting in formation of a cellular spore

Organism: Dictyostelium discoideum
Source: Gene Ontology annotations
Aspect: biological process
Evidence codes: IMP mutant phenotype

Any process that activates, maintains or increases the frequency, rate or extent of the formation of a cellular spore derived from the products of mitosis.

Genes annotated directly (1):
- srfA (MADS-box transcription factor): involved in, IMP PMID:14706699

Identifier: GO:0043945
Parent terms: is a regulation of asexual sporulation resulting in formation of a cellular spore; is a positive regulation of sporulation resulting in formation of a cellular spore; is a positive regulation of asexual reproduction
Regulates: positively regulates asexual sporulation resulting in formation of a cellular spore
